GO term: toll-like receptor 2 signaling pathway
Species: Bos taurus
Database: Gene Ontology annotations
Description: The series of molecular signals initiated by a ligand binding to toll-like receptor 2.
Identifier: GO:0034134
Synonyms: TLR2 signaling pathway; toll-like receptor 2 signalling pathway
Parent terms: is a cell surface toll-like receptor signaling pathway
Aspect: biological process
Evidence codes: IBA biological aspect of ancestor; IEA electronic annotation

Genes annotated directly (2):
- IRAK1 (interleukin 1 receptor associated kinase 1): involved in, IEA; IBA
- TNIP2 (TNFAIP3 interacting protein 2): involved in, IBA; IEA
